# MTOR

Organism: Homo sapiens
Source: Harmonizome dataset Hub Proteins Protein-Protein Interactions
Set type: hub protein
Association: protein-hub protein associations from aggregated protein-protein interaction data
Measurement: association by data aggregation

mechanistic target of rapamycin (serine/threonine kinase). The protein encoded by this gene belongs to a family of phosphatidylinositol kinase-related kinases. These kinases mediate cellular responses to stresses such as DNA damage and nutrient deprivation. This protein acts as the target for the cell-cycle arrest and immunosuppressive effects of the FKBP12-rapamycin complex. The ANGPTL7 gene is located in an intron of this gene. [provided by RefSeq, Sep 2008] (NCBI Entrez Gene Database, 2475)

Genes (134):
- ABL1 (ABL proto-oncogene 1, non-receptor tyrosine kinase)
- AFAP1 (actin filament associated protein 1)
- AHNAK (AHNAK nucleoprotein)
- AKAP11 (A-kinase anchoring protein 11)
- AKT1 (AKT serine/threonine kinase 1)
- AKT1S1 (AKT1 substrate 1)
- AKT2 (AKT serine/threonine kinase 2)
- AKT3 (AKT serine/threonine kinase 3)
- ANKRD17 (ankyrin repeat domain 17)
- ARHGAP29 (Rho GTPase activating protein 29)
- ARHGAP8 (Rho GTPase activating protein 8)
- ATG13 (autophagy related 13)
- ATXN2L (ataxin 2 like)
- BAG3 (BAG cochaperone 3)
- BRD9 (bromodomain containing 9)
- CDC42BPB (CDC42 binding protein kinase beta)
- CFP (complement factor properdin)
- CHFR (checkpoint with forkhead and ring finger domains)
- CHUK (component of inhibitor of nuclear factor kappa B kinase complex)
- CLIP1 (CAP-Gly domain containing linker protein 1)
- CUX1 (cut like homeobox 1)
- DAP (death associated protein)
- DDX18 (DEAD-box helicase 18)
- DENND2B (DENN domain containing 2B)
- DLG5 (discs large MAGUK scaffold protein 5)
- DNMT1 (DNA methyltransferase 1)
- DPYSL3 (dihydropyrimidinase like 3)
- EEF2K (eukaryotic elongation factor 2 kinase)
- EHMT2 (euchromatic histone lysine methyltransferase 2)
- EIF3B (eukaryotic translation initiation factor 3 subunit B)
- EIF3C (eukaryotic translation initiation factor 3 subunit C)
- EIF3F (eukaryotic translation initiation factor 3 subunit F)
- EIF4EBP1 (eukaryotic translation initiation factor 4E binding protein 1)
- EIF4EBP2 (eukaryotic translation initiation factor 4E binding protein 2)
- EIF4EBP3 (eukaryotic translation initiation factor 4E binding protein 3)
- EIF4G1 (eukaryotic translation initiation factor 4 gamma 1)
- ELL (elongation factor for RNA polymerase II)
- EXOC7 (exocyst complex component 7)
- FBXW7 (F-box and WD repeat domain containing 7)
- FKBP1A (FKBP prolyl isomerase 1A)
- FKBP8 (FKBP prolyl isomerase 8)
- FLNA (filamin A)
- FOXK1 (forkhead box K1)
- FOXK2 (forkhead box K2)
- FSAF1 (40S small subunit processome assembly factor 1)
- GDI2P1 (GDP dissociation inhibitor 2 pseudogene 1)
- GPHN (gephyrin)
- GRB10 (growth factor receptor bound protein 10)
- HIF1A (hypoxia inducible factor 1 subunit alpha)
- HSPA1B (heat shock protein family A (Hsp70) member 1B)
- IKBKB (inhibitor of nuclear factor kappa B kinase subunit beta)
- IKBKG (inhibitor of nuclear factor kappa B kinase regulatory subunit gamma)
- IRS1 (insulin receptor substrate 1)
- IRS2 (insulin receptor substrate 2)
- IRS4 (insulin receptor substrate 4)
- JUN (Jun proto-oncogene, AP-1 transcription factor subunit)
- LARP1 (La ribonucleoprotein 1, translational regulator)
- LRPAP1 (LDL receptor related protein associated protein 1)
- LYPLA2P1 (LYPLA2 pseudogene 1)
- MAF1 (MAF1 negative regulator of RNA polymerase III)
- MAP1B (microtubule associated protein 1B)
- MAPKAP1 (MAPK associated protein 1)
- MCL1 (MCL1 apoptosis regulator, BCL2 family member)
- MLST8 (MTOR associated protein MLST8)
- MTOR (mechanistic target of rapamycin kinase)
- MYC (MYC proto-oncogene, bHLH transcription factor)
- MYCN (MYCN proto-oncogene, bHLH transcription factor)
- NES (nestin)
- NFATC4 (nuclear factor of activated T cells 4)
- NFRKB (nuclear factor related to kappaB binding protein)
- NUMA1 (nuclear mitotic apparatus protein 1)
- NUP188 (nucleoporin 188)
- PA2G4 (proliferation-associated 2G4)
- PATL1 (PAT1 homolog 1, processing body mRNA decay factor)
- PDK1 (pyruvate dehydrogenase kinase 1)
- PDPK1 (3-phosphoinositide dependent protein kinase 1)
- PHLDB1 (pleckstrin homology like domain family B member 1)
- PHLDB2 (pleckstrin homology like domain family B member 2)
- PLD2 (phospholipase D2)
- PML (PML nuclear body scaffold)
- POLR2A (RNA polymerase II subunit A)
- PPP2R2A (protein phosphatase 2 regulatory subunit Balpha)
- PPP2R5C (protein phosphatase 2 regulatory subunit B'gamma)
- PREX1 (phosphatidylinositol-3,4,5-trisphosphate dependent Rac exchange factor 1)
- PREX2 (phosphatidylinositol-3,4,5-trisphosphate dependent Rac exchange factor 2)
- PRKAA1 (protein kinase AMP-activated catalytic subunit alpha 1)
- PRKAA2 (protein kinase AMP-activated catalytic subunit alpha 2)
- PRKAR1A (protein kinase cAMP-dependent type I regulatory subunit alpha)
- PRKCD (protein kinase C delta)
- PRR5 (proline rich 5)
- PRR5L (proline rich 5 like)
- PTPN13 (protein tyrosine phosphatase non-receptor type 13)
- RAP1A (RAP1A, member of RAS oncogene family)
- RC3H1 (ring finger and CCCH-type domains 1)
- RHEB (Ras homolog, mTORC1 binding)
- RHEBL1 (RHEB like 1)
- RICTOR (RPTOR independent companion of MTOR complex 2)
- RPRD1B (regulation of nuclear pre-mRNA domain containing 1B)
- RPS6KA1 (ribosomal protein S6 kinase A1)
- RPS6KA3 (ribosomal protein S6 kinase A3)
- RPS6KB1 (ribosomal protein S6 kinase B1)
- RPS6KB2 (ribosomal protein S6 kinase B2)
- RPTOR (regulatory associated protein of MTOR complex 1)
- RRAGB (Ras related GTP binding B)
- RRAGC (Ras related GTP binding C)
- RUVBL1 (RuvB like AAA ATPase 1)
- SGK1 (serum/glucocorticoid regulated kinase 1)
- SMCR8 (SMCR8-C9orf72 complex subunit)
- SRRM1 (serine and arginine repetitive matrix 1)
- SRRM2 (serine/arginine repetitive matrix 2)
- STAT1 (signal transducer and activator of transcription 1)
- STAT3 (signal transducer and activator of transcription 3)
- SZT2 (SZT2 subunit of KICSTOR complex)
- TAF3 (TATA-box binding protein associated factor 3)
- TBC1D10B (TBC1 domain family member 10B)
- TELO2 (telomere maintenance 2)
- TERT (telomerase reverse transcriptase)
- TOPORS (TOP1 binding arginine/serine rich protein, E3 ubiquitin ligase)
- TP53 (tumor protein p53)
- TRAF2 (TNF receptor associated factor 2)
- TSC2 (TSC complex subunit 2)
- TTI1 (TELO2 interacting protein 1)
- UBQLN1 (ubiquilin 1)
- UBR4 (ubiquitin protein ligase E3 component n-recognin 4)
- ULK1 (unc-51 like autophagy activating kinase 1)
- ULK2 (unc-51 like autophagy activating kinase 2)
- ULK3 (unc-51 like kinase 3)
- WASHC2A (WASH complex subunit 2A)
- WIPI2 (WD repeat domain, phosphoinositide interacting 2)
- WNK1 (WNK lysine deficient protein kinase 1)
- YWHAQ (tyrosine 3-monooxygenase/tryptophan 5-monooxygenase activation protein theta)
- YWHAZ (tyrosine 3-monooxygenase/tryptophan 5-monooxygenase activation protein zeta)
- YY1 (YY1 transcription factor)
- ZNF768 (zinc finger protein 768)

Link: http://www.ncbi.nlm.nih.gov/gene/2475
